Factor: TP73 (tumor protein p73)
Organism: Homo sapiens
Source: GTRD 20.06 (part 2 of 2)
Method: at least one ChIP-seq meta-cluster of the factor in the promoter, -1000 to +100 bp from the transcription start site

Bound genes, continued:
HTD2, HYAL3, HYPK, ICAM4, ID3, IDH3G, IER3, IFI16, IFNA14, IFRD1, IFT52, IFT57, IFT74, IFTAP, IGF1R, IGF2BP3, IGFBP7-AS1, IGHV3-32, IGHV3-63, IGSF21, IK, IKBKB, IKBKB-DT, IL15RA, IL19,
IL20RA, IL34, IL40, IL6R, IL6ST, IL9R, IL9RP5, IMP4, ING4, INO80B, INO80B-WBP1, INPP4B, INPP5B, INTS13, INTS2, IPO11, IQANK1, IQCH-AS1, IQGAP1, IRAG2, IRF6, IRF9, IRGQ, IST1, ITFG1,
ITGA3, ITIH4, ITPKA, ITPR1, ITPR2, ITPRID2, ITPRIP, ITSN1, JAG1, JHY, JUNB, KALRN, KANSL1, KAT2A, KAT7, KATNB1, KAZN, KBTBD6, KBTBD6-DT, KCNA7, KCNAB1, KCNIP2, KCNJ12, KCNJ15, KCNK2,
KCTD1, KCTD2, KDM1A, KDM4B, KDM4D, KEL, KHDC4, KIAA0319L, KIAA1143, KIAA1217, KIAA1671, KIDINS220, KIF15, KIF20A, KIF20B, KIF22, KIF25, KIF2C, KIF3A, KIF9, KIFC1, KIFC3, KIRREL1, KITLG, KLC1,
KLHDC10, KLHDC4, KLHDC7A, KLHDC8B, KLHDC9, KLHL18, KLHL20, KLHL7, KLKP1, KLRK1, KNTC1, KPNA1, KPNB1, KPNB1-DT, KPTN, KRABD3, KRCC1, KREMEN2, KRT5, KRT75, KRT80, KRT89P, KRTAP2-4, KSR1, LAD1,
LAMA3, LAMB1, LAMTOR2, LAMTOR4, LAS1L, LCE1B, LCE1E, LCE3E, LCMT2, LCN15, LDHA, LEF1-AS1, LENG8, LENG8-AS1, LFNG, LGALS8, LGMN, LGR5, LIAS, LIAT1, LIF-AS2, LIG1, LIMA1, LIMCH1, LINC00112,
LINC00471, LINC00479, LINC00615, LINC00943, LINC01003, LINC01010, LINC01091, LINC01179, LINC01275, LINC01305, LINC01350, LINC01416, LINC01435, LINC01503, LINC01513, LINC01549, LINC01564, LINC01629, LINC01635, LINC01679, LINC01703, LINC01704, LINC01707, LINC01778, LINC01819,
LINC01844, LINC01920, LINC01947, LINC02028, LINC02236, LINC02245, LINC02253, LINC02303, LINC02345, LINC02392, LINC02517, LINC02541, LINC02609, LINC02613, LINC02659, LINC02709, LINC02756, LINC02763, LINC02846, LINC02863, LINC02868, LINC02897, LINC02901, LINC02909, LINC02912,
LINC02983, LINC03009, LINC03036, LINC03040, LINC03122, LINC03146, LITAF, LLGL2, LMO7, LNCTAM34A, LNPEP, LOC100131496, LOC100289479, LOC101060000, LOC101927018, LOC101927164, LOC101927557, LOC101927572, LOC101927609, LOC101928008, LOC101928053, LOC101928782, LOC102723834, LOC105369329, LOC105369885,
LOC105370409, LOC105370489, LOC105370532, LOC105372146, LOC105373888, LOC105374328, LOC105375826, LOC105377603, LOC105378482, LOC124900217, LOC124900243, LOC124900326, LOC124900339, LOC124900398, LOC124900406, LOC124900414, LOC124900434, LOC124900792, LOC124902096, LOC124902572, LOC124902629, LOC124902847, LOC124903629, LOC124903956, LOC124904154,
LOC124904701, LOC124905134, LOC124906346, LOC124907760, LOC643014, LOC646012, LOC93429, LONP2, LPXN, LRBA, LRIG3, LRIG3-DT, LRMDA, LRP2BP, LRP6, LRR1, LRRC28, LRRC37A5P, LRRC49, LRRC58, LRRC8D, LRRFIP2, LRRK1, LSM4, LSP1,
LSR, LTAP1, LTBP1, LTO1, LUARIS, LURAP1L-AS1, LYPLAL1, LYPLAL1-DT, LYRM1, LYZL4, LZTS2, MACF1, MACROD2, MAD1L1, MAGI2, MAGOH-DT, MAGOHB, MALAT1, MALRD1, MAMDC2, MAMDC2-AS1, MAML3, MAN2C1, MANBA, MANBAL,
MANF, MAP2K2, MAP3K13, MAP3K4, MAP3K7CL, MAP3K8, MAP4K1, MAP6D1, MAPDA, MAPK14, MAPK4, MAPK6, MAPKBP1, MARCHF2, MARCHF7, MARK2P4, MARK3, MARS1, MAST3, MAT2B, MB, MBD6, MBLAC2, MBTD1, MCC,
MCCC2, MCFD2, MCM3AP, MCM7, MCM8, MCOLN3, MDC1, MDFI, MDH1B, MDH2, MDM2, MDM4, ME3, MEAF6, MECR, MED12L, MED20, MED4, MEF2C, MEGF6, MESP1, MET, Metazoa_SRP, METTL13, METTL16,
METTL17, METTL21A, METTL25, METTL3, METTL8, MEX3C, MFF, MFF-DT, MFGE8, MFN1, MFN2, MFSD1, MFSD11, MGAM2, MGAT1, MGAT2, MGME1, MGRN1, MGST3, MICOS13, MIGA1, MINCR, MIR1206, MIR1207, MIR1208,
MIR1265, MIR1289-1, MIR1587, MIR17HG, MIR194-1, MIR205HG, MIR2117HG, MIR3115, MIR3120, MIR3173, MIR4296, MIR4425, MIR4441, MIR4482, MIR4490, MIR449C, MIR4519, MIR4520-2, MIR4638, MIR4643, MIR4736, MIR5188, MIR5192, MIR544B, MIR548H3,
MIR548J, MIR548Q, MIR548X, MIR5702, MIR575, MIR638, MIR661, MIR7-3, MIR7-3HG, MIR762HG, MIR8087, MIR9-3HG, MIRLET7IHG, MKKS, MKLN1, MKLN1-AS, MLLT6, MME, MMP15, MMS19, MMUT, MOB4, MOV10L1, MPC2, MPLKIP,
MPP7, MPPE1, MPRIP, MR1, MRNIP, MRNIP-DT, MROH2B, MRPL13, MRPL15, MRPL24, MRPL27, MRPL33, MRPL35, MRPL36, MRPL4, MRPL44, MRPL47, MRPL48, MRPL49, MRPL51, MRPL57P3, MRPS12, MRPS2, MRPS23, MRPS7,
MRTFA, MS4A5, MSH3, MSH5, MSL2, MTA2, MTBP, MTCH2P4, MTCO1P20, MTCO1P54, MTCO2P2, MTERF2, MTF2, MTG2, MTHFD1, MTHFD2, MTHFD2L, MTMR10, MTMR8, MTOR, MTREX, MTUS1, MUC1, MUC17, MVB12A,
MVK, MXRA8, MYB, MYBPHL, MYC, MYCBPAP, MYG1, MYH9, MYH9-DT, MYL5, MYL6, MYL6B-AS1, MYLK3, MYO18A, MYO19, MYO1A, MYO9A, MYO9B, MYOF, MYOM2, MYORG, MYRF, NAA15, NAA16, NAA80,
NACC2, NAGK, NAGLU, NAPG, NAT9, NAV1, NCAPD2, NCAPD3, NCF4, NCOA2, NCOA6, NCOR2, NCS1, NDRG1, NDST1, NDUFA2, NDUFA5, NDUFAF5, NDUFAF8, NDUFB1P2, NDUFB5, NDUFB9, NDUFC1, NDUFS2, NDUFS6,
NDUFS8, NDUFV1, NDUFV1-DT, NDUFV2, NDUFV3, NECAP2, NECTIN4, NEK10, NEO1, NEXN, NFE2L2, NFKB1, NGRN, NHEJ1, NHERF1, NHS, NHSL1, NIBAN3, NINL, NIPSNAP3A, NISCH, NKAPD1, NKTR, NLN, NLRC5,
NMRAL1, NNMT, NOL4L, NOL8, NOP10, NOSIP, NPC1, NPRL2, NR1H2, NR2F6, NR4A2, NR5A2, NR6A1, NREP, NRM, NRP1, NRXN3, NSA2, NSMCE1-DT, NSMCE3, NTN4, NUBP2, NUDT16-DT, NUDT3, NUDT5,
NUFIP1, NUMA1, NUP35, NUP88, NUTM1, NWD1, NXN, OASL, ODR4, OGFOD3, OLMALINC, OMD, OPA3, OR1X5P, OR2AE1, OSBP2, OSBPL10, OSBPL8, OSTC, OTUD7B, P3H2, P3H2-AS1, P4HA3, PABIR1, PACRG,
PAFAH2, PAGR1, PAK5, PAMR1, PANDAR, PANK1, PANK1-AS1, PANX3, PAPLN, PARN, PARP2, PARP6, PARS2, PARVB, PAXBP1, PAXIP1, PBX1, PBX1-AS1, PCBP1-AS1, PCBP2, PCBP3, PCCB, PCED1B-AS1, PCLAF, PCM1,
PCNA, PCNT, PCNX2, PCNX4-DT, PDAP1, PDCL, PDCL3, PDE4D, PDE7A, PDK4, PDLIM1, PDLIM7, PDZD8, PECR, PEF1, PEMT, PEPD, PERP, PEX11B, PEX13, PEX26, PFAS, PFDN6, PFKM, PGAM5,
PGAP1, PGLS-DT, PGPEP1, PHF1, PHF12, PHF20L1, PHF3, PHKA2, PHLDA3, PHLDB1, PHYKPL, PIDD1, PIERCE1, PIGA, PIGB, PIGBOS1, PIGC, PIGL, PIGO, PIGO-AS1, PIGS, PIGT, PIGW, PIH1D2, PIK3C3,
PINCR, PINX1, PIP4P1, PISD, PITPNM1, PKIB, PKM, PKN2, PKNOX1, PKP4, PLA2G12A, PLA2G6, PLAC8, PLB1, PLD1, PLEKHA6, PLEKHG1, PLEKHG2, PLEKHG3, PLEKHG4, PLEKHM1, PLK2, PLLP, PLS1, PLXNB1,
PMAIP1, PMS2P3, PMVK, PNISR, POC5, POFUT4, POGLUT1, POLDIP2, POLE4, POLH, POLI, POLK, POLM, POLN, POLR1G, POLR2B, POLR2I, POLR2M, POLR3E, POLR3G, POPDC3, PPA2, PPCS, PPFIBP1, PPFIBP2,
PPIA, PPIB, PPIL3, PPIL4, PPM1B, PPM1D, PPM1F, PPM1H, PPP1CA, PPP1R13L, PPP1R1B, PPP1R37, PPP1R3D, PPP2R5C, PPP4R2, PPP4R4, PPP5C, PPP6R1, PPTC7, PPWD1, PRDM1, PRDM15, PRDX5, PRECSIT, PRELID1,
PRELID3B, PREP, PREPL, PRICKLE2-AS3, PRICKLE3, PRIM2, PRKAA1, PRKAB1, PRKAB1-AS1, PRKAR2A, PRKCD, PRKCE, PRKCH, PRKCI, PRKD2, PRKD3, PRMT9, PRPF40B, PRPSAP1, PRPSAP2, PRR11, PRR14, PRR14L, PRR5L, PRRC1,
PRRG2, PRRX1, PRSS12, PRUNE2, PSMB5, PSMB9, PSMC2, PSMC3, PSMC3IP, PSMD6, PSMD7, PSMD8, PSMD9, PSME3IP1, PSME4, PSMG1, PSMG2, PSRC1, PTAFR, PTCD1, PTCH1, PTGES2, PTGES2-DT, PTGES3, PTPA,
PTPRB, PTPRF, PTPRO, PTRH2, PTS, PURPL, PUS10, PVT1, PYCR2, PYGB, QKI, QPCT, QTMAN, R3HDM1, R3HDM2-DT, R3HDML-AS1, RAB10, RAB11A, RAB11FIP3, RAB15, RAB18, RAB27A, RAB27B, RAB2B, RAB30,
RAB30-DT, RAB43, RAB5IF, RAB7A, RABEPK, RABGAP1L, RABGEF1, RABGGTA, RABGGTB, RAC1, RACGAP1, RACK1, RAD1, RAD54B, RAG1, RALA, RALB, RANBP17, RAPGEF3, RAPGEF5, RAPH1, RASSF4, RBBP5, RBM14, RBM22,
RBM23, RBM25, RBM47, RBM6, RBMS1, RBPJ, RCAN1, RCBTB2, RCC2, RDH5, RDM1, RDM1P5, RECQL, REPS1, RERE, RETREG3, REV3L, REXO4, RFC1, RFC4, RFX2, RFX3, RGS12, RGS16, RGS20,
RGS9, RGS9BP, RHBDD1, RHBDF2, RHEB, RHOC, RHOF, RIC3, RIN1, RIN2, RIOK3, RMDN2, RMND5B, RN7SK, RN7SKP11, RN7SL1, RN7SL420P, RN7SL521P, RN7SL636P, RN7SL687P, RN7SL789P, RNA5SP124, RNA5SP144, RNA5SP157, RNA5SP159,
RNA5SP183, RNA5SP200, RNA5SP201, RNA5SP21, RNA5SP22, RNA5SP237, RNA5SP273, RNA5SP288, RNA5SP353, RNA5SP442, RNA5SP493, RNA5SP513, RNA5SP86, RNA5SP90, RNA5SP96, RNASE7, RNASEH1, RNASEH1-DT, RNASEH2B, RNASEK, RNASEK-C17orf49, RND3, RNF139, RNF139-DT, RNF144B,
RNF152, RNF186-AS1, RNF187, RNF213-AS1, RNF216, RNF217, RNF25, RNF43, RNF44, RNU1-108P, RNU4-44P, RNU5A-1, RNU5D-1, RNU6-107P, RNU6-1186P, RNU6-1213P, RNU6-1216P, RNU6-1271P, RNU6-263P, RNU6-369P, RNU6-40P, RNU6-430P, RNU6-502P, RNU6-509P, RNU6-520P,
RNU6-532P, RNU6-533P, RNU6-601P, RNU6-612P, RNU6-681P, RNU6-698P, RNU6-775P, RNU6-859P, RNU6-951P, RNU6-952P, RNU6ATAC, RNU7-21P, RNVU1-34, ROCK1, ROR1-AS1, RPA2, RPAIN, RPIA, RPL10A, RPL14P1, RPL17, RPL17-C18orf32, RPL17P36, RPL18A, RPL19,
RPL21P18, RPL22, RPL22P19, RPL22P23, RPL27, RPL27AP2, RPL3, RPL30P10, RPL30P3, RPL31, RPL32, RPL32P3, RPL32P30, RPL36, RPL36AL, RPL36P8, RPL37P18, RPL5P13, RPL6, RPL7AP47, RPL7L1P8, RPL7P28, RPL7P30, RPL7P39, RPL7P49,
RPL9, RPLP2, RPLP2P4, RPP14, RPPH1, RPS10P13, RPS12, RPS15A, RPS18, RPS19, RPS24P12, RPS25P10, RPS26, RPS27, RPS27A, RPS27L, RPS5P5, RPS6KA1, RPS6KB1, RPS6KL1, RPS7, RPS7P1, RPS7P9, RPS8, RPS9,
RPSA, RPSAP52, RRAS2, RRP12, RRP15, RSF1, RSL1D1, RSL24D1, RSPH14, RSRC2, RSRP1, RTF1, RTN4, RUBCN, RUNDC3B, RUVBL1, RWDD3, RXRA, RXYLT1-AS1, RYR3, S100A2, S100A3, S100PBP, SAMD4A, SAMTOR,
SAP18, SAP30BP, SAP30BP-AS1, SAR1B, SARM1, SARS2, SASH1, SASS6, SATB2, SAV1, SBF2, SCAP, SCAPER, SCARB2, SCLY, SCN4B, SCNN1A, SCTR, SCUBE2, SCYL3, SDC2, SDHAF4, SDHAP2, SEC14L1, SEC16A,
SEC22B, SEC31A, SEC61A1, SEC62, SECISBP2, SEL1L3, SELENOF, SELENOT, SELENOW, SEMA3C, SEMA3E, SEMA3F, SEMA4B, SEMA5A, SEMA6A, SEPTIN2, SEPTIN4, SEPTIN7P7, SEPTIN9, SERAC1, SERINC1, SERINC4, SERINC5, SERP1, SERPINB13,
SERPINB5, SERPINE1, SERPINF1, SERTAD2, SERTAD3, SESN1, SETD4, SETD6, SETX, SF3A3, SF3B2, SFN, SFPQ, SFXN4, SFXN5, SGF29, SGMS1, SGMS2, SH2B3, SH3BGRL3, SH3BP4, SH3PXD2A-AS1, SH3RF2, SH3TC1, SH3YL1,
SHC1, SHC4, SHISA5, SHLD1, SHROOM2, SIGLEC14, SIGLEC5, SIN3B, SINHCAF, SIPA1L1, SIPA1L3, SIRAL2, SKAP2, SKIC8, SKP1, SLC11A1, SLC13A5, SLC14A1, SLC16A7, SLC17A5, SLC17A9, SLC18B1, SLC19A1, SLC1A4, SLC1A5,
SLC25A12, SLC25A16, SLC25A29, SLC25A3, SLC25A35, SLC25A36, SLC25A44, SLC25A45, SLC25A46, SLC27A3, SLC27A5, SLC28A2-AS1, SLC2A1, SLC2A9, SLC30A10, SLC30A5, SLC30A6, SLC30A6-DT, SLC33A1, SLC36A1, SLC37A2, SLC37A3, SLC38A11, SLC38A9, SLC39A10,
SLC39A11, SLC39A13, SLC39A9, SLC41A3, SLC43A2, SLC43A3, SLC46A1, SLC48A1, SLC4A1AP, SLC52A3, SLC5A6, SLC60A1, SLC67A1-AS, SLC68A1, SLC7A1, SLC7A11, SLC7A6, SLC8B1, SLC9C2, SLFN12, SLFNL1-AS1, SLMAP, SLX4IP, SLX9, SMAD3,
SMAD3-AS1, SMAD7, SMARCA2, SMARCC1, SMARCD2, SMG5, SMG6, SMYD5, SNAP23, SNAPIN, SND1, SNHG15, SNHG17, SNHG25, SNHG29, SNHG32, SNHG5, SNN, SNORA13, SNORA50C, SNORD101, SNORD104, SNORD12C, SNORD45A, SNORD48,
SNORD49A, SNORD53, SNORD53B, SNORD55, SNORD58B, SNORD95, SNRPB2, SNRPD3, SNX10, SNX14, SNX15, SNX17, SNX30-DT, SOD2, SORD, SORD2P, SOX6, SP110, SP4, SP8, SPACA5, SPAG4, SPAG9, SPATA1, SPATA20,
SPATA7, SPDL1, SPECC1L, SPG21, SPIDR, SPINK4, SPINK5, SPIRE1, SPOP, SPPL3, SPRY4, SPTB, SRA1, SRBD1, SREBF2, SRI, SRP14-DT, SRP68, SRRM1, SRRM5, SRSF10, SRSF2, SRSF9, SSH3, SSR1,
SSR4, SSR4P1, ST13, ST3GAL1, ST3GAL3, ST3GAL4, ST6GALNAC2, STAG2, STAG3L4, STAG3L5P, STARD10, STAT1, STAT3, STAU2, STIL, STIM1, STIMATE, STIMATE-MUSTN1, STING1, STIP1, STK10, STK11, STK16, STK36, STN1,
STON1-GTF2A1L, STON2, STOX2, STPG1, STRIP2, STT3A, STT3B, STXBP1, STXBP3, STXBP6, STYK1, STYXL1, SUCO, SUGCT, SUGT1, SULF1, SULF2, SUPT7L, SUSD1, SUV39H2, SVIL, SYK, SYNC, SYNE2, SYNRG,
SYS1, SYS1-DBNDD2, SYT12, SYT8, SYTL1, SZRD1, TACSTD2, TADA1, TAF1B, TAF7, TAFA2, TAGLN2, TAMM41, TAOK2, TATDN1, TBC1D1, TBC1D17, TBC1D2, TBC1D30, TBC1D31, TBC1D5, TBC1D9, TBCA, TBCB, TBCD,
TBILA, TBL1X, TBL1XR1, TBL3, TBPL1, TCF12, TCF4, TCF4-AS1, TCIRG1, TCOF1, TEAD4, TECPR1, TEDC1, TEDC2-AS1, TEN1, TEN1-CDK3, TENM2, TEPSIN, TET2, TFB2M, TFDP2, TFEC, TFF2, TG, TGS1,
THADA, THAP8, THAP9, THAP9-AS1, THBS2, THEM6, THOC5, THOC6, THSD4, THTPA, TIA1, TIMM10, TIMM8B, TIPARP, TJAP1, TKFC, TKT, TLDC2, TLE3, TLK2, TLR3, TM2D1, TM7SF3, TM9SF4, TMBIM1,
TMCC3, TMCO4, TMED1, TMED10, TMEM101, TMEM128, TMEM161B, TMEM161B-DT, TMEM165, TMEM18, TMEM216, TMEM229B, TMEM230, TMEM232, TMEM237, TMEM253, TMEM266, TMEM277P, TMEM33, TMEM39A, TMEM39B, TMEM40, TMEM67, TMEM68, TMEM69,
TMEM79, TMEM87A, TMEM94, TMEM95, TMF1, TMUB2, TMX1, TNC, TNFAIP8, TNFRSF10B, TNFRSF9, TNFSF4, TNIK, TNIP2, TNK2, TNPO2, TNPO3, TNRC6C-AS1, TNS2-AS1, TOMM40L, TONSL, TOP1MT, TOR1AIP1, TOX4, TP53I3,
TP73, TPD52, TPGS1, TPI1P2, TPM1, TPR, TPRG1, TRAC, TRAF3IP2, TRAF3IP2-AS1, TRAF4, TRAF6, TRAJ10, TRAJ23, TRAJ24, TRAJ41, TRAJ47, TRAJ49, TRAJ50, TRAJ7, TRAPPC1, TRAPPC2L, TRIAP1, TRIM22, TRIM25,
TRIM26, TRIM29, TRIM31, TRIM32, TRIM36, TRIM41, TRIM5, TRIOBP, TRIP12, TRIP6, TRIT1, TRMT112, TRMT13, TRMT6, TRMT9B, TRPC6P1, TRPC6P7, TRPM7, TSC2, TSHZ1, TSPAN1, TSPAN14, TSPAN18, TSPOAP1-AS1, TSTD3,
TTC22, TTC41P, TTC5, TTC7A, TTLL11, TTLL12, TTLL4, TTLL5, TUBB6, TUBD1, TUBGCP3, TUSC1, TUT1, TWF2-DT, TXK, TXNL1, TXNRD1, TYK2, TYSND1, TYW2, U2SURP, U2SURP-AS1, UBAP2L, UBASH3B, UBB,
UBC, UBE2B, UBE2K, UBE2O, UBE2S, UBE3A, UBE3C, UBE4B, UBP1, UBQLN4, UBR4, UBTF, UBXN11, UBXN2A, UCHL3, UCK2, UFC1, UFD1, UFSP2, UGGT1, UGT1A6, UGT2B7, UIMC1, UNC13D, UNC45A,
UPF1, UPF2, UQCC1, UQCRB-AS1, UQCRQ, USE1, USO1, USP15, USP2, USP30, USP31, USP34, USP36, USP38, USP38-DT, USP39, USP4, USP43, USP49, USP5, USP53, USP54, USPL1, UTP15, UTP18,
UTP3, UTRN, VAC14, VAMP8, VANGL1, VEPH1, VGLL4, VLDLR-AS1, VMA12, VMA22, VMP1, VPS18, VPS26B, VPS51, VPS52, VPS53, VPS54, VPS72, VPS9D1, VTA1, VTRNA1-1, VTRNA1-2, VWA5B2, VWA7, VWF,
WARS1, WDPCP, WDR1, WDR20, WDR25, WDR35, WDR43, WDR46, WDR59, WDR5B, WDR6, WDR62, WDR7, WDR74, WDR81, WDR89, WEE1, WFDC3, WNT5B, WRNIP1, WSB2, WTAP, XDH, XKR9, XPNPEP1,
XPNPEP3, XPO1, XPO5, XRCC3, XRN1, XXYLT1, XYLT2, YAE1, YAP1, YARS1, YBEY, YBX3, YJU2B, YOD1, YWHAQ, Y_RNA, Z98752.4, Z99774.1, ZAR1L, ZBED3-AS1, ZBED5, ZBED5-AS1, ZBED8L, ZBTB10, ZBTB17,
ZBTB4, ZBTB40, ZBTB45, ZBTB48, ZBTB7C, ZC3H7A, ZCCHC4, ZCCHC7, ZDHHC14, ZDHHC1P1, ZDHHC4, ZDHHC5, ZEB2, ZFAND3, ZFAS1, ZFAT, ZFHX2, ZFP36, ZFP36L1, ZFP62, ZFP91, ZFYVE16, ZHX1, ZHX1-C8orf76, ZHX2,
ZMAT5, ZMYM4-AS1, ZMYM6, ZMYND12, ZNF106, ZNF121, ZNF175, ZNF182, ZNF195, ZNF219, ZNF221, ZNF23, ZNF25, ZNF25-DT, ZNF277, ZNF280D, ZNF282, ZNF320, ZNF326, ZNF335, ZNF346, ZNF354B, ZNF398, ZNF428, ZNF440,
ZNF460, ZNF473-AS1, ZNF524, ZNF529, ZNF561, ZNF564, ZNF56P, ZNF576, ZNF580, ZNF581, ZNF589, ZNF639, ZNF668, ZNF688, ZNF689, ZNF696, ZNF766, ZNF767P, ZNF768, ZNF77, ZNF821, ZNF823, ZNF83, ZNF860, ZNFX1,
ZNRF3, ZNRF3-AS1, ZRANB3, ZRSR2P1, ZSCAN2, ZSWIM8, ZSWIM9, ZZEF1
